# T cell receptor signaling

Organism: Homo sapiens
Source: Harmonizome dataset WikiPathways Pathways 2024
Set type: pathway
Association: protein-pathway associations from curated pathways
Measurement: association by literature curation

Genes (75):
CREB1, PLCG1, ITPR1, PTPN11, NFKB1, MAP3K7, ICOS, DBNL, MAP4K1, SH2B3, NFATC2, PDPK1, PAK1, PRKCQ, CDC42, MAPK3, LAT, SKAP1, FYB1, CARD11, VAV3, PSTPIP1, CRKL, CD3D, MAPK1,
CHUK, TRAF6, BCL10, WAS, NFKBIA, IKBKB, CD3G, CD3E, RELA, CBLB, MAPK14, RIPK2, SOS1, CBL, CD247, MAP2K1, MALT1, CD28, AKT1, ITK, SHC1, MAPK8, CD4, GRAP2, FYN,
FOS, CD8A, MAP3K14, HRAS, LCP2, NCK1, REL, GAB2, PRKCD, IKBKG, GRB2, PTK2B, RAF1, PIK3R1, ATF2, NFATC1, ZAP70, PIK3R2, JUN, MAP2K2, VAV1, MAPK9, CRK, MAP3K8, LCK

Link: https://www.wikipathways.org/pathways/WP69.html
